Organism: Nakaseomyces glabratus CBS 138
Source: Gene Ontology annotations
Aspect: biological process
Evidence codes: IEA electronic annotation

Genes annotated directly (1):
- CAGL0M07359g: acts upstream of or within, IEA

GO term: protein polyubiquitination
Addition of multiple ubiquitin groups to a protein, forming a ubiquitin chain.
Identifier: GO:0000209
Synonyms: protein polyubiquitinylation; protein polyubiquitylation
Parent terms: is a protein ubiquitination
